BMI1 (Homo sapiens): relations recorded in curated interaction databases (part 1 of 2)

BMI1 interacts with AARS2 (BioGRID) [PMID 24457600]; ABCA12 (IntAct) [PMID 34316702]; ABCB6 (BioGRID) [PMID 24457600]; ABCC6 (IntAct) [PMID 34316702]; ABCF1 (IntAct) [PMID 34316702]; ABCF2 (IntAct) [PMID 34316702]; ABLIM3 (IntAct) [PMID 34316702]; ACAA1 (BioGRID) [PMID 34316702]; ACACA (BioGRID) [PMID 24457600]; ACBD5 (IntAct) [PMID 34316702]; ACIN1 (IntAct/BioGRID) [PMID 24457600, 34316702]; ACTA2 (IntAct) [PMID 34316702]; ACTG1 (BioGRID) [PMID 24457600]; ACTL6A (IntAct/BioGRID) [PMID 24457600, 34316702]; ACTN1 (BioGRID) [PMID 24457600]; ACTR2 (IntAct) [PMID 34316702]; ADAR (IntAct/BioGRID) [PMID 24457600, 34316702]; ADARB1 (BioGRID) [PMID 24457600]; ADGB (IntAct) [PMID 34316702]; ADGRG2 (HPRD) [PMID 12167701]; ADNP (BioGRID) [PMID 24457600]; AFF4 (IntAct) [PMID 34316702]; AGK (BioGRID) [PMID 24457600]; AGO1 (BioGRID) [PMID 24457600]; AGO2 (IntAct/BioGRID) [PMID 24457600, 34316702].
BMI1 interacts with AGXT (BioGRID) [PMID 19451220]; AHNAK (IntAct) [PMID 34316702]; AIFM1 (BioGRID) [PMID 24457600]; AKAP17A (IntAct) [PMID 34316702]; AKAP8 (BioGRID) [PMID 24457600]; AKAP8L (BioGRID) [PMID 24457600]; AKAP9 (IntAct/BioGRID) [PMID 24457600, 34316702]; ALDH7A1 (BioGRID) [PMID 34391775]; ALDOC (IntAct) [PMID 34316702]; ALMS1 (IntAct) [PMID 34316702]; ALYREF (IntAct/BioGRID) [PMID 34316702]; ANKRD20A1 (IntAct) [PMID 34316702]; ANP32A (IntAct) [PMID 34316702]; ANXA1 (IntAct) [PMID 34316702]; ANXA5 (IntAct) [PMID 34316702]; AP2A1 (IntAct/BioGRID) [PMID 34316702]; AP2A2 (IntAct) [PMID 34316702]; AP2B1 (IntAct/BioGRID) [PMID 34316702]; AP2M1 (IntAct/BioGRID) [PMID 34316702]; AP2S1 (IntAct/BioGRID) [PMID 34316702]; APOB (IntAct) [PMID 34316702]; APOBEC3F (IntAct/BioGRID) [PMID 24457600, 34316702]; AQR (BioGRID) [PMID 24457600]; AR (BioGRID) [PMID 24457600, 29402932]; ARAP2 (IntAct) [PMID 34316702].
BMI1 interacts with ARF1 (IntAct) [PMID 34316702]; ARF4 (IntAct/BioGRID) [PMID 34316702]; ARFGEF3 (BioGRID) [PMID 24457600]; ARG1 (BioGRID) [PMID 24457600]; ARGLU1 (IntAct/BioGRID) [PMID 34316702]; ARHGEF2 (IntAct/BioGRID) [PMID 34316702]; ARL6IP4 (IntAct) [PMID 34316702]; ARPC1B (IntAct) [PMID 34316702]; ARPC2 (IntAct) [PMID 34316702]; ARPC3 (IntAct) [PMID 34316702]; ARPC4 (IntAct) [PMID 34316702]; ARPC5L (IntAct) [PMID 34316702]; ASCL4 (IntAct) [PMID 34316702]; ASPH (IntAct) [PMID 34316702]; ASPM (IntAct) [PMID 34316702]; ASXL1 (BioGRID) [PMID 29967380]; ATAD3A (IntAct) [PMID 34316702]; ATF1 (IntAct/BioGRID) [PMID 24457600, 34316702]; ATF7 (IntAct) [PMID 34316702]; ATM (BioGRID) [PMID 20668194, 21676867]; ATP1A2 (IntAct) [PMID 34316702]; ATP2A3 (BioGRID) [PMID 24457600]; ATP5F1A (IntAct) [PMID 34316702]; ATP5F1B (IntAct/BioGRID) [PMID 24457600, 34316702]; ATP5F1C (IntAct) [PMID 34316702].
BMI1 interacts with ATP5ME (BioGRID) [PMID 24457600]; ATP5PB (IntAct) [PMID 34316702]; ATRX (BioGRID) [PMID 26468281]; ATXN2 (IntAct/BioGRID) [PMID 24457600, 34316702]; ATXN2L (IntAct/BioGRID) [PMID 24457600, 34316702]; BAG2 (IntAct/BioGRID) [PMID 34316702]; BAG3 (IntAct) [PMID 34316702]; BAIAP2 (IntAct/BioGRID) [PMID 34316702]; BANF1 (IntAct/BioGRID) [PMID 26468281, 34316702]; BASP1 (IntAct) [PMID 34316702]; BAZ1A (IntAct/BioGRID) [PMID 26468281, 34316702]; BAZ1B (BioGRID) [PMID 26468281]; BCL6 (IntAct) [PMID 27505670]; BCLAF1 (IntAct/BioGRID) [PMID 24457600, 34316702]; BCOR (IntAct/BioGRID) [PMID 24981860, 27505670]; BCORL1 (BioGRID) [PMID 24981860]; BLVRB (IntAct) [PMID 34316702]; BMP2K (IntAct) [PMID 34316702]; BRD4 (BioGRID) [PMID 30554943]; BSN (IntAct) [PMID 34316702]; BTBD9 (IntAct) [PMID 34316702]; BTRC (BioGRID) [PMID 21430439]; BUD31 (BioGRID) [PMID 24457600]; BYSL (IntAct) [PMID 34316702]; C10orf67 (IntAct) [PMID 34316702].
BMI1 interacts with C1QBP (IntAct) [PMID 34316702]; C1orf35 (IntAct) [PMID 34316702]; C2CD2L (IntAct) [PMID 34316702]; CALM1 (BioGRID) [PMID 24457600]; CALM2 (BioGRID) [PMID 24457600]; CALM3 (BioGRID) [PMID 24457600]; CALR (IntAct) [PMID 34316702]; CALU (IntAct) [PMID 34316702]; CANX (BioGRID) [PMID 24457600]; CAPG (IntAct/BioGRID) [PMID 34316702]; CAPRIN1 (IntAct/BioGRID) [PMID 24457600, 34316702]; CAPZA1 (IntAct) [PMID 34316702]; CAPZA2 (IntAct) [PMID 34316702]; CAPZB (IntAct/BioGRID) [PMID 24457600, 34316702]; CARD19 (IntAct) [PMID 34316702]; CASC3 (IntAct/BioGRID) [PMID 24457600, 34316702]; CASC9 (BioGRID) [PMID 31642035]; CASKIN2 (IntAct/BioGRID) [PMID 34316702]; CAV1 (IntAct) [PMID 34316702]; CAVIN1 (IntAct/BioGRID) [PMID 34316702]; CBFB (IntAct/BioGRID) [PMID 34316702]; CBX2 (IntAct/BioGRID) [PMID 19636380, 20601937, 21282530, 22325352, 24457600, 24981860 and 3 more]; CBX3 (BioGRID) [PMID 24981860, 27647897]; CBX4 (IntAct/BioGRID/HPRD) [PMID 9199346, 12167701, 12829790, 17332741, 18453536, 19636380 and 11 more]; CBX5 (BioGRID) [PMID 26468281].
BMI1 interacts with CBX6 (IntAct/BioGRID) [PMID 20601937, 21282530, 22325352, 24981860, 27705803, 33961781 and 1 more]; CBX7 (IntAct/DIP/BioGRID/HPRD) [PMID 17332741, 19636380, 20543829, 20601937, 21282530, 24981860 and 4 more]; CBX8 (IntAct/DIP/BioGRID/HPRD) [PMID 10825164, 17332741, 19636380, 20543829, 20601937, 21282530 and 7 more]; CCDC102A (IntAct/BioGRID) [PMID 34316702]; CCDC168 (IntAct) [PMID 34316702]; CCDC22 (BioGRID) [PMID 35271311]; CCDC88A (IntAct) [PMID 34316702]; CCDC9 (IntAct) [PMID 34316702]; CCDC93 (BioGRID) [PMID 35271311]; CCDC9B (IntAct/BioGRID) [PMID 34316702]; CCHCR1 (IntAct/BioGRID) [PMID 34316702]; CCNE1 (IntAct/BioGRID) [PMID 34316702]; CCT2 (IntAct/BioGRID) [PMID 34316702]; CCT3 (IntAct/BioGRID) [PMID 24457600, 34316702]; CCT4 (IntAct/BioGRID) [PMID 34316702]; CCT5 (IntAct) [PMID 34316702]; CCT6A (IntAct/BioGRID) [PMID 34316702]; CCT6B (IntAct) [PMID 34316702]; CCT7 (IntAct) [PMID 34316702]; CCT8 (IntAct/BioGRID) [PMID 34316702]; CD109 (IntAct) [PMID 34316702]; CD2BP2 (IntAct) [PMID 34316702]; CD6 (BioGRID) [PMID 33961781]; CDC6 (BioGRID) [PMID 19462008]; CDCA5 (IntAct) [PMID 34316702].
BMI1 interacts with CDK2 (IntAct/BioGRID) [PMID 34316702]; CDK5RAP2 (IntAct) [PMID 34316702]; CDKN1A (IntAct/BioGRID) [PMID 34316702]; CDKN1B (IntAct/BioGRID) [PMID 34316702]; CDKN3 (BioGRID) [PMID 26468281]; CDV3 (IntAct/BioGRID) [PMID 34316702]; CELF1 (BioGRID) [PMID 24457600]; CENPA (BioGRID) [PMID 15009096]; CENPE (IntAct) [PMID 34316702]; CENPK (IntAct/BioGRID) [PMID 34316702]; CENPV (BioGRID) [PMID 26468281]; CEP112 (IntAct/BioGRID) [PMID 34316702]; CEP126 (BioGRID/HPRD) [PMID 16169070]; CEP128 (IntAct/BioGRID) [PMID 26638075]; CEP135 (IntAct/BioGRID) [PMID 26638075]; CEP170 (IntAct) [PMID 34316702]; CEP170B (IntAct/BioGRID) [PMID 34316702]; CEP290 (IntAct) [PMID 34316702]; CEP83 (IntAct) [PMID 34316702]; CEP85 (IntAct) [PMID 34316702]; CEP85L (IntAct) [PMID 34316702]; CFAP141 (BioGRID) [PMID 33961781]; CFAP20 (BioGRID) [PMID 24457600]; CFAP45 (IntAct) [PMID 34316702]; CFL1 (IntAct) [PMID 34316702].
BMI1 interacts with CFL2 (IntAct) [PMID 34316702]; CGNL1 (IntAct/BioGRID) [PMID 34316702]; CHCHD3 (IntAct) [PMID 34316702]; CHD3 (IntAct/BioGRID) [PMID 24457600, 34316702]; CHD4 (BioGRID) [PMID 24457600]; CHERP (BioGRID) [PMID 24457600]; CHMP1A (IntAct) [PMID 34316702]; CHMP1B (IntAct) [PMID 34316702]; CHMP2B (IntAct) [PMID 34316702]; CHMP3 (IntAct) [PMID 34316702]; CHMP4B (IntAct/BioGRID) [PMID 34316702]; CHMP5 (IntAct) [PMID 34316702]; CHTOP (IntAct/BioGRID) [PMID 24457600, 34316702]; CIRBP (IntAct/BioGRID) [PMID 24457600, 34316702]; CIZ1 (BioGRID) [PMID 24457600]; CKAP4 (IntAct/BioGRID) [PMID 34316702]; CKMT1A (BioGRID) [PMID 24457600]; CKMT1B (BioGRID) [PMID 24457600]; CLIC1 (IntAct/BioGRID) [PMID 34316702]; CLINT1 (IntAct) [PMID 34316702]; CLK2 (IntAct) [PMID 34316702]; CLN6 (BioGRID) [PMID 24457600]; CLTC (IntAct/BioGRID) [PMID 34316702]; CNBP (BioGRID) [PMID 24457600]; COL1A2 (IntAct) [PMID 34316702].
BMI1 interacts with COL5A1 (IntAct/BioGRID) [PMID 34316702]; COL5A2 (IntAct) [PMID 34316702]; COL6A3 (IntAct) [PMID 34316702]; COLGALT1 (IntAct) [PMID 34316702]; COMMD1 (BioGRID) [PMID 35271311]; COMMD2 (BioGRID) [PMID 35271311]; COMMD4 (BioGRID) [PMID 35271311]; COMMD6 (BioGRID) [PMID 35271311]; CORO1C (IntAct) [PMID 34316702]; CPA2 (IntAct) [PMID 34316702]; CPEB4 (BioGRID) [PMID 24457600]; CPSF1 (IntAct) [PMID 34316702]; CPSF6 (IntAct) [PMID 34316702]; CPSF7 (IntAct/BioGRID) [PMID 34316702]; CREBBP (BioGRID) [PMID 24457600]; CRNKL1 (BioGRID) [PMID 24457600]; CROCC (IntAct) [PMID 34316702]; CRYBG1 (IntAct) [PMID 34316702]; CSDE1 (IntAct) [PMID 34316702]; CSNK2A1 (IntAct/BioGRID) [PMID 21282530, 24981860, 28270146, 34316702]; CSNK2A2 (IntAct/BioGRID) [PMID 24981860, 34316702]; CSNK2B (IntAct/BioGRID) [PMID 21282530, 24457600, 24981860]; CSRP1 (BioGRID) [PMID 24457600]; CSRP2 (BioGRID) [PMID 24457600]; CSTF1 (BioGRID) [PMID 24457600].
BMI1 interacts with CTCF (BioGRID) [PMID 24457600]; CTNND1 (BioGRID) [PMID 24457600]; CTSB (IntAct) [PMID 34316702]; CTTN (IntAct) [PMID 34316702]; CUL1 (IntAct) [PMID 34316702]; CUL3 (BioGRID) [PMID 15897469, 35563538]; CUL4A (IntAct/BioGRID) [PMID 34316702]; CUL4B (IntAct) [PMID 34316702]; CUX1 (IntAct) [PMID 34316702]; CYP2U1 (IntAct) [PMID 34316702]; DAB2 (IntAct) [PMID 34316702]; DAPK3 (IntAct) [PMID 34316702]; DAZ2 (IntAct) [PMID 34316702]; DAZAP1 (BioGRID) [PMID 24457600]; DBN1 (BioGRID) [PMID 24457600]; DBT (IntAct) [PMID 34316702]; DCAF13 (BioGRID) [PMID 29499938]; DDOST (IntAct/BioGRID) [PMID 34316702]; DDX1 (IntAct) [PMID 34316702]; DDX18 (IntAct) [PMID 34316702]; DDX23 (IntAct/BioGRID) [PMID 34316702]; DDX39B (BioGRID) [PMID 24457600]; DDX3Y (IntAct) [PMID 34316702]; DDX46 (IntAct) [PMID 34316702]; DDX50 (IntAct) [PMID 34316702].
BMI1 interacts with DDX60L (IntAct) [PMID 34316702]; DEFA5 (IntAct/BioGRID) [PMID 28514442, 33503272, 33961781]; DEK (BioGRID) [PMID 26468281]; DENND2B (IntAct) [PMID 34316702]; DES (IntAct) [PMID 34316702]; DFFB (IntAct) [PMID 20601937]; DGCR8 (BioGRID) [PMID 24457600]; DHX16 (IntAct/BioGRID) [PMID 34316702]; DHX29 (IntAct/BioGRID) [PMID 34316702]; DHX35 (IntAct) [PMID 34316702]; DHX36 (IntAct) [PMID 34316702]; DHX57 (IntAct) [PMID 34316702]; DHX8 (IntAct) [PMID 34316702]; DICER1 (IntAct) [PMID 34316702]; DIDO1 (IntAct/BioGRID) [PMID 24457600, 34316702]; DIS3L2 (BioGRID) [PMID 24457600]; DKC1 (IntAct/BioGRID) [PMID 24457600, 34316702]; DLD (IntAct) [PMID 34316702]; DLG5 (IntAct/BioGRID) [PMID 34316702]; DLST (IntAct) [PMID 34316702]; DMD (IntAct) [PMID 34316702]; DNAH17 (IntAct) [PMID 34316702]; DNAH6 (IntAct) [PMID 34316702]; DNAJA1 (IntAct) [PMID 34316702]; DNAJA3 (IntAct) [PMID 34316702].
BMI1 interacts with DNAJB6 (IntAct) [PMID 34316702]; DNAJC9 (IntAct) [PMID 34316702]; DOCK6 (IntAct) [PMID 34316702]; DOCK7 (IntAct/BioGRID) [PMID 34316702]; DPF2 (BioGRID) [PMID 24457600]; DPM1 (IntAct/BioGRID) [PMID 24457600, 34316702]; DPYSL3 (IntAct) [PMID 34316702]; DR1 (IntAct) [PMID 34316702]; DRAP1 (IntAct) [PMID 34316702]; DROSHA (BioGRID) [PMID 24457600]; DST (IntAct/BioGRID) [PMID 33961781, 34316702]; DUSP11 (BioGRID) [PMID 24457600]; DUSP14 (BioGRID) [PMID 24457600]; DYNC1H1 (IntAct/BioGRID) [PMID 24457600, 34316702]; DYNLL1 (BioGRID) [PMID 24457600]; DYNLL2 (IntAct) [PMID 34316702]; E2F6 (IntAct/BioGRID/HPRD) [PMID 11171983, 24981860]; EDC4 (BioGRID) [PMID 24457600]; EEA1 (IntAct/BioGRID) [PMID 24457600, 34316702]; EED (IntAct/BioGRID) [PMID 23238014, 24457600]; EEF1A1 (IntAct) [PMID 34316702]; EEF1A2 (IntAct) [PMID 34316702]; EEF1B2 (IntAct/BioGRID) [PMID 34316702]; EEF1D (IntAct) [PMID 34316702]; EEF1G (IntAct) [PMID 34316702].
BMI1 interacts with EEF2 (IntAct) [PMID 34316702]; EFHD2 (IntAct) [PMID 34316702]; EFL1 (IntAct) [PMID 34316702]; EFTUD2 (IntAct/BioGRID) [PMID 24457600, 34316702]; EHD2 (IntAct) [PMID 34316702]; EHMT1 (BioGRID) [PMID 24457600]; EIF2AK1 (IntAct) [PMID 34316702]; EIF2AK2 (IntAct) [PMID 34316702]; EIF2S1 (IntAct) [PMID 34316702]; EIF2S3B (IntAct) [PMID 34316702]; EIF3A (IntAct) [PMID 34316702]; EIF3B (IntAct) [PMID 34316702]; EIF3C (IntAct/BioGRID) [PMID 34316702]; EIF3CL (IntAct/BioGRID) [PMID 34316702]; EIF3D (IntAct/BioGRID) [PMID 34316702]; EIF3E (IntAct/BioGRID) [PMID 34316702]; EIF3F (IntAct/BioGRID) [PMID 34316702]; EIF3G (IntAct/BioGRID) [PMID 34316702]; EIF3H (IntAct/BioGRID) [PMID 34316702]; EIF3I (IntAct/BioGRID) [PMID 34316702]; EIF3J (IntAct/BioGRID) [PMID 34316702]; EIF3K (IntAct/BioGRID) [PMID 34316702]; EIF3L (IntAct/BioGRID) [PMID 34316702]; EIF3M (IntAct/BioGRID) [PMID 34316702]; EIF4A1 (IntAct) [PMID 34316702].
BMI1 interacts with EIF4A2 (IntAct) [PMID 34316702]; EIF4A3 (IntAct/BioGRID) [PMID 24457600, 34316702]; EIF4E (IntAct) [PMID 34316702]; EIF4E2 (BioGRID) [PMID 34316702]; EIF4G1 (IntAct/BioGRID) [PMID 34316702]; EIF4G3 (IntAct/BioGRID) [PMID 34316702]; EIF4H (IntAct/BioGRID) [PMID 34316702]; EIF5A (IntAct) [PMID 34316702]; EIF6 (IntAct) [PMID 34316702]; ELAVL1 (IntAct/BioGRID) [PMID 19322201, 24457600, 34316702]; ELAVL2 (BioGRID) [PMID 24457600]; EMC2 (IntAct) [PMID 34316702]; EMD (IntAct/BioGRID) [PMID 34316702]; ENO2 (IntAct) [PMID 34316702]; ENOX1 (BioGRID) [PMID 24457600]; ENOX2 (BioGRID) [PMID 24457600]; ENY2 (IntAct) [PMID 34316702]; EP300 (BioGRID) [PMID 24457600]; EPM2AIP1 (IntAct) [PMID 34316702]; EPPK1 (IntAct) [PMID 34316702]; EPS15 (IntAct) [PMID 34316702]; ERCC6 (IntAct) [PMID 34316702]; ERH (IntAct/BioGRID) [PMID 24457600, 34316702]; ERLIN2 (IntAct) [PMID 34316702]; ERP29 (IntAct) [PMID 34316702].
BMI1 interacts with ERP44 (IntAct) [PMID 34316702]; ESRP1 (BioGRID) [PMID 24457600]; ESYT1 (IntAct/BioGRID) [PMID 34316702]; EVPL (IntAct/BioGRID) [PMID 34316702]; EWSR1 (BioGRID) [PMID 24457600]; EZH2 (IntAct) [PMID 23238014, 23540691]; EZR (IntAct/BioGRID) [PMID 34316702]; FAM120A (IntAct/BioGRID) [PMID 24457600, 34316702]; FAM120C (IntAct) [PMID 34316702]; FAM98B (BioGRID) [PMID 24457600]; FARSA (IntAct) [PMID 34316702]; FASN (IntAct) [PMID 34316702]; FBL (IntAct/BioGRID) [PMID 24457600, 34316702]; FBLL1 (IntAct) [PMID 34316702]; FBLN5 (BioGRID) [PMID 33961781]; FBRS (BioGRID) [PMID 24981860]; FBXO11 (IntAct) [PMID 34316702]; FBXO41 (IntAct) [PMID 34316702]; FER1L4 (IntAct) [PMID 34316702]; FHL2 (BioGRID) [PMID 33961781]; FHOD1 (IntAct) [PMID 34316702]; FIP1L1 (IntAct) [PMID 34316702]; FLG (IntAct) [PMID 34316702]; FLNA (IntAct) [PMID 34316702]; FLNB (IntAct) [PMID 34316702].
BMI1 interacts with FLOT1 (IntAct) [PMID 34316702]; FLOT2 (IntAct) [PMID 34316702]; FMR1 (IntAct) [PMID 34316702]; FN1 (IntAct) [PMID 34316702]; FOXK1 (IntAct/BioGRID) [PMID 34316702]; FOXO3 (IntAct) [PMID 34316702]; FOXS1 (IntAct/BioGRID) [PMID 20211142]; FSCN1 (IntAct) [PMID 34316702]; FSIP2 (IntAct) [PMID 34316702]; FTH1 (IntAct) [PMID 34316702]; FTSJ3 (IntAct/BioGRID) [PMID 34316702]; FUBP1 (IntAct) [PMID 34316702]; FUBP3 (IntAct/BioGRID) [PMID 34316702]; FUS (IntAct/BioGRID) [PMID 24457600, 34316702]; FXR1 (IntAct/BioGRID) [PMID 24457600, 34316702]; FXR2 (IntAct/BioGRID) [PMID 24457600, 34316702]; G3BP1 (IntAct/BioGRID) [PMID 24457600, 34316702]; G3BP2 (IntAct/BioGRID) [PMID 24457600, 34316702]; G6PD (IntAct/BioGRID) [PMID 34316702]; GANAB (IntAct) [PMID 34316702]; GAPDH (IntAct) [PMID 34316702]; GAR1 (IntAct) [PMID 34316702]; GATA2 (BioGRID) [PMID 24457600]; GATA3 (BioGRID) [PMID 17114435]; GATA4 (BioGRID) [PMID 35390228].
BMI1 interacts with GBP1 (IntAct/BioGRID) [PMID 34316702]; GCN1 (BioGRID) [PMID 24457600]; GCSAM (IntAct) [PMID 34316702]; GEMIN2 (BioGRID) [PMID 24457600]; GEMIN4 (IntAct/BioGRID) [PMID 24457600, 34316702]; GEMIN5 (BioGRID) [PMID 24457600]; GFAP (IntAct) [PMID 34316702]; GIGYF2 (IntAct/BioGRID) [PMID 24457600, 34316702]; GIPC1 (IntAct/BioGRID) [PMID 34316702]; GJA1 (IntAct) [PMID 34316702]; GLI1 (IntAct) [PMID 34316702]; GLIS1 (IntAct/BioGRID) [PMID 34316702]; GMPS (IntAct) [PMID 34316702]; GNA12 (IntAct) [PMID 34316702]; GNAI2 (IntAct) [PMID 34316702]; GNB2 (IntAct) [PMID 34316702]; GNB4 (IntAct) [PMID 34316702]; GNG12 (IntAct) [PMID 34316702]; GPATCH8 (BioGRID) [PMID 24457600]; GPI (IntAct) [PMID 34316702]; GPKOW (IntAct) [PMID 34316702]; GSN (IntAct) [PMID 34316702]; GTF3C1 (BioGRID) [PMID 24457600]; GTPBP4 (IntAct) [PMID 34316702]; H1-0 (IntAct/BioGRID) [PMID 34316702].
BMI1 interacts with H1-1 (IntAct/BioGRID) [PMID 26468281, 34316702]; H1-10 (IntAct/BioGRID) [PMID 24457600, 26468281, 34316702]; H1-2 (IntAct/BioGRID) [PMID 34316702]; H1-3 (IntAct) [PMID 34316702]; H1-4 (IntAct) [PMID 34316702]; H2AC11 (IntAct/DIP) [PMID 21179169]; H2AC13 (IntAct/DIP) [PMID 21179169]; H2AC15 (IntAct/DIP) [PMID 21179169]; H2AC16 (IntAct/DIP) [PMID 21179169]; H2AC17 (IntAct/DIP) [PMID 21179169]; H2AC18 (BioGRID) [PMID 21179169, 21772249]; H2AC19 (BioGRID) [PMID 21179169, 21772249]; H2AC20 (BioGRID/HPRD) [PMID 16710298, 16714294, 21772249, 27108688]; H2AC4 (IntAct/BioGRID) [PMID 26468281, 27832544, 29386386, 33589814, 34316702]; H2AC8 (IntAct/BioGRID) [PMID 26468281, 27832544, 29386386, 33589814, 34316702]; H2AX (BioGRID) [PMID 21383063, 21676867, 27108688]; H2AZ1 (BioGRID) [PMID 35271311]; H2BC10 (IntAct/BioGRID) [PMID 34316702]; H2BC21 (BioGRID) [PMID 35271311]; H2BC3 (IntAct/BioGRID) [PMID 24457600, 33589814, 34316702]; H2BC4 (IntAct/BioGRID) [PMID 34316702]; H2BC5 (BioGRID) [PMID 24457600]; H2BC6 (IntAct/BioGRID) [PMID 34316702]; H2BC7 (IntAct/BioGRID) [PMID 34316702]; H2BC8 (IntAct/BioGRID) [PMID 34316702].
BMI1 interacts with H3-4 (IntAct/BioGRID) [PMID 20850016, 34316702]; H3C1 (BioGRID) [PMID 26468281, 36089195]; H3C10 (BioGRID) [PMID 26468281, 36089195]; H3C11 (BioGRID) [PMID 26468281, 36089195]; H3C12 (BioGRID) [PMID 26468281, 36089195]; H3C2 (BioGRID) [PMID 26468281, 36089195]; H3C3 (BioGRID) [PMID 26468281, 36089195]; H3C4 (BioGRID) [PMID 26468281, 36089195]; H3C6 (BioGRID) [PMID 26468281, 36089195]; H3C7 (BioGRID) [PMID 26468281, 36089195]; H3C8 (BioGRID) [PMID 26468281, 36089195]; H4C1 (IntAct/BioGRID) [PMID 20601937, 24457600]; H4C11 (IntAct/BioGRID) [PMID 20601937, 24457600]; H4C12 (IntAct/BioGRID) [PMID 20601937, 24457600]; H4C13 (IntAct/BioGRID) [PMID 20601937, 24457600]; H4C14 (IntAct/BioGRID) [PMID 20601937, 24457600]; H4C15 (IntAct/BioGRID) [PMID 20601937, 24457600]; H4C16 (IntAct/BioGRID) [PMID 20601937, 24457600]; H4C2 (IntAct/BioGRID) [PMID 20601937, 24457600]; H4C3 (IntAct/BioGRID) [PMID 20601937, 24457600]; H4C4 (IntAct/BioGRID) [PMID 20601937, 24457600]; H4C5 (IntAct/BioGRID) [PMID 20601937, 24457600]; H4C6 (IntAct/BioGRID) [PMID 20601937, 24457600]; H4C8 (IntAct/BioGRID) [PMID 20601937, 24457600]; H4C9 (IntAct/BioGRID) [PMID 20601937, 24457600].
BMI1 interacts with HABP4 (IntAct/BioGRID) [PMID 34316702]; HACD3 (BioGRID) [PMID 24457600]; HADHA (IntAct) [PMID 34316702]; HDAC1 (DIP) [PMID 21179169]; HDAC2 (BioGRID) [PMID 26468281]; HEATR1 (BioGRID) [PMID 24457600]; HECTD1 (IntAct) [PMID 20601937]; HELZ (BioGRID) [PMID 24457600]; HELZ2 (IntAct/BioGRID) [PMID 24457600, 34316702]; HERC2 (IntAct) [PMID 34316702]; HIP1 (IntAct) [PMID 34316702]; HLA-A (IntAct) [PMID 34316702]; HMGA1 (IntAct/BioGRID) [PMID 34316702, 35271311]; HMGB1P1 (IntAct) [PMID 34316702]; HMGN5 (BioGRID) [PMID 35271311]; HNF4A (BIND/BioGRID) [PMID 14988562, 25391650]; HNRNPA0 (IntAct/BioGRID) [PMID 34316702]; HNRNPA1 (IntAct) [PMID 34316702]; HNRNPA2B1 (IntAct) [PMID 34316702]; HNRNPA3 (IntAct/BioGRID) [PMID 34316702]; HNRNPAB (IntAct/BioGRID) [PMID 34316702]; HNRNPC (IntAct/BioGRID) [PMID 34316702]; HNRNPCL1 (IntAct) [PMID 34316702]; HNRNPD (IntAct/BioGRID) [PMID 34316702]; HNRNPDL (IntAct) [PMID 34316702].
BMI1 interacts with HNRNPF (IntAct/BioGRID) [PMID 34316702]; HNRNPH1 (IntAct) [PMID 34316702]; HNRNPH3 (IntAct) [PMID 34316702]; HNRNPK (IntAct) [PMID 34316702]; HNRNPL (IntAct) [PMID 34316702]; HNRNPM (IntAct) [PMID 34316702]; HNRNPR (IntAct) [PMID 34316702]; HNRNPUL1 (IntAct/BioGRID) [PMID 34316702]; HOXA3 (IntAct) [PMID 34316702]; HOXA4 (IntAct) [PMID 34316702]; HOXA5 (IntAct) [PMID 34316702]; HOXC10 (IntAct) [PMID 34316702]; HP1BP3 (IntAct/BioGRID) [PMID 24457600, 34316702]; HSF2BP (IntAct/BioGRID) [PMID 32296183]; HSP90AA1 (IntAct) [PMID 34316702]; HSP90AB1 (IntAct) [PMID 34316702]; HSP90B1 (IntAct) [PMID 34316702]; HSPA1A (BioGRID/HPRD) [PMID 12167701, 24457600]; HSPA1B (BioGRID/HPRD) [PMID 12167701, 24457600]; HSPA1L (IntAct/BioGRID) [PMID 34316702]; HSPA5 (IntAct) [PMID 34316702]; HSPA6 (IntAct) [PMID 34316702]; HSPA7 (BioGRID) [PMID 24457600]; HSPA9 (IntAct) [PMID 34316702]; HSPB1 (IntAct) [PMID 34316702].
BMI1 interacts with HSPD1 (IntAct) [PMID 34316702]; HSPE1 (IntAct) [PMID 34316702]; IARS1 (IntAct) [PMID 34316702]; IFI16 (IntAct/BioGRID) [PMID 34316702]; IGF2BP2 (IntAct/BioGRID) [PMID 34316702]; IGF2BP3 (IntAct/BioGRID) [PMID 34316702]; IGF2R (IntAct) [PMID 34316702]; IGSF1 (IntAct) [PMID 34316702]; IK (BioGRID) [PMID 24457600]; IL1R2 (BioGRID) [PMID 31921558]; ILF2 (IntAct/BioGRID) [PMID 24457600, 34316702]; ILF3 (IntAct/BioGRID) [PMID 24457600, 34316702]; IMMT (IntAct/BioGRID/HPRD) [PMID 16169070, 24457600, 34316702]; IMPDH1 (IntAct) [PMID 34316702]; IMPDH2 (IntAct) [PMID 34316702]; INA (IntAct) [PMID 34316702]; INF2 (IntAct) [PMID 34316702]; INTS6 (BioGRID) [PMID 24457600]; IQGAP1 (IntAct/BioGRID) [PMID 34316702]; IRS2 (IntAct/BioGRID) [PMID 34316702]; ITGA2B (IntAct) [PMID 34316702]; ITPR2 (IntAct/BioGRID) [PMID 34316702]; ITPRID2 (IntAct) [PMID 34316702]; JMY (IntAct) [PMID 34316702]; JUP (IntAct) [PMID 34316702].
BMI1 interacts with KAT5 (BioGRID/HPRD) [PMID 16169070, 27295567]; KCNQ5 (IntAct) [PMID 34316702]; KCTD10 (IntAct/BioGRID) [PMID 34316702]; KCTD3 (IntAct/BioGRID) [PMID 34316702]; KDM2B (BioGRID) [PMID 24981860]; KHDRBS1 (IntAct/BioGRID) [PMID 24457600, 34316702]; KHDRBS3 (IntAct/BioGRID) [PMID 24457600, 34316702]; KHSRP (IntAct/BioGRID) [PMID 34316702]; KIF1C (IntAct) [PMID 34316702]; KIF26B (BioGRID) [PMID 24457600]; KIF3C (IntAct) [PMID 34316702]; KIF5A (IntAct) [PMID 34316702]; KIF5B (IntAct/BioGRID) [PMID 34316702]; KIF5C (IntAct) [PMID 34316702]; KIRREL1 (IntAct) [PMID 34316702]; KLB (IntAct) [PMID 34316702]; KLC2 (IntAct) [PMID 34316702]; KLHL8 (BioGRID) [PMID 24457600]; KMT2A (BioGRID/HPRD) [PMID 12829790]; KNL1 (IntAct) [PMID 34316702]; KPNA2 (BioGRID) [PMID 26468281]; KPNB1 (IntAct/BioGRID) [PMID 26468281, 34316702]; KRR1 (BioGRID) [PMID 24457600]; KRT16 (IntAct) [PMID 34316702]; KRT18 (IntAct) [PMID 34316702].
BMI1 interacts with KRT71 (IntAct) [PMID 34316702]; KRT75 (IntAct) [PMID 34316702]; KRT76 (IntAct/BioGRID) [PMID 34316702]; KRT77 (IntAct) [PMID 34316702]; KRT79 (IntAct/BioGRID) [PMID 34316702]; KRT8 (IntAct/BioGRID) [PMID 34316702]; KRT80 (IntAct) [PMID 34316702]; KTN1 (IntAct/BioGRID) [PMID 24457600, 34316702]; L3MBTL2 (BioGRID) [PMID 24981860]; LACTB (IntAct/BioGRID) [PMID 34316702]; LARP1 (IntAct/BioGRID) [PMID 34316702]; LARP4 (IntAct) [PMID 34316702]; LARP4B (IntAct/BioGRID) [PMID 34316702]; LARS1 (IntAct) [PMID 34316702]; LAS1L (BioGRID) [PMID 24457600]; LASP1 (IntAct) [PMID 34316702]; LBR (IntAct/BioGRID) [PMID 34316702]; LDHA (IntAct) [PMID 34316702]; LDHB (IntAct) [PMID 34316702]; LEMD2 (IntAct) [PMID 34316702]; LENG8 (BioGRID) [PMID 24457600]; LGALS1 (IntAct) [PMID 34316702]; LGALS3 (IntAct) [PMID 34316702]; LGALS8 (IntAct) [PMID 34316702]; LIG3 (IntAct) [PMID 34316702].
BMI1 interacts with LIMA1 (IntAct/BioGRID) [PMID 24457600, 34316702]; LIMCH1 (IntAct) [PMID 34316702]; LMNA (IntAct/BioGRID) [PMID 26468281, 34316702]; LMNB2 (BioGRID) [PMID 26468281]; LMO7 (IntAct/BioGRID) [PMID 34316702]; LONP1 (IntAct) [PMID 34316702]; LRCH3 (IntAct) [PMID 34316702]; LRIF1 (BioGRID/HPRD) [PMID 16169070]; LRPPRC (IntAct/BioGRID) [PMID 24457600, 34316702]; LRRC31 (IntAct) [PMID 34316702]; LRRC59 (IntAct) [PMID 34316702]; LRRFIP1 (IntAct) [PMID 34316702]; LSM12 (IntAct) [PMID 34316702]; LSM14A (IntAct/BioGRID) [PMID 34316702]; LSM14B (IntAct/BioGRID) [PMID 34316702]; LTV1 (IntAct/BioGRID) [PMID 27705803]; LUC7L (IntAct) [PMID 34316702]; LUC7L2 (IntAct) [PMID 34316702]; LUC7L3 (BioGRID) [PMID 24457600]; LUZP1 (IntAct) [PMID 34316702]; MACF1 (IntAct) [PMID 34316702]; MACROH2A1 (BioGRID) [PMID 24457600, 28242625]; MAGEB2 (IntAct) [PMID 34316702]; MAGED2 (IntAct) [PMID 34316702]; MAGOH (IntAct/BioGRID) [PMID 24457600, 34316702].
BMI1 interacts with MAGT1 (IntAct/BioGRID) [PMID 34316702]; MAP1A (IntAct) [PMID 34316702]; MAP1B (IntAct) [PMID 34316702]; MAP2K1 (BioGRID) [PMID 27878292]; MAP4 (IntAct) [PMID 34316702]; MAP4K4 (IntAct) [PMID 34316702]; MAP7D1 (IntAct) [PMID 34316702]; MAPK14 (BioGRID) [PMID 21675959]; MAPKAPK2 (IntAct) [PMID 19369945]; MAPKAPK3 (BIND/BioGRID) [PMID 15563468]; MARCKS (IntAct) [PMID 34316702]; MARK3 (IntAct) [PMID 34316702]; MAST4 (IntAct) [PMID 34316702]; MATR3 (IntAct) [PMID 34316702]; MBNL2 (BioGRID) [PMID 24457600]; MBNL3 (IntAct) [PMID 34316702]; MCM3 (IntAct) [PMID 34316702]; MDH1 (IntAct) [PMID 34316702]; MDH2 (IntAct) [PMID 34316702]; MDN1 (IntAct) [PMID 34316702]; MECP2 (IntAct) [PMID 34316702]; MED12 (BioGRID) [PMID 24457600]; MEF2D (IntAct) [PMID 34316702]; MEIS2 (IntAct) [PMID 34316702]; MEIS3P1 (IntAct) [PMID 34316702].
BMI1 interacts with MEPCE (BioGRID) [PMID 24457600]; MFAP1 (IntAct) [PMID 34316702]; MGA (BioGRID) [PMID 24981860]; MICAL2 (IntAct) [PMID 34316702]; MICAL3 (IntAct) [PMID 34316702]; MKI67 (IntAct/BioGRID) [PMID 34316702]; MLLT1 (BioGRID) [PMID 25921070]; MLPH (IntAct) [PMID 34316702]; MOGS (IntAct) [PMID 34316702]; MOV10 (IntAct/DIP/BioGRID) [PMID 20543829, 34316702]; MPHOSPH8 (BioGRID) [PMID 24457600]; MPRIP (IntAct) [PMID 34316702]; MRFAP1L1 (BioGRID) [PMID 33961781]; MRM1 (BioGRID) [PMID 24457600]; MRPL11 (IntAct/BioGRID) [PMID 34316702]; MRPS14 (IntAct) [PMID 34316702]; MRPS22 (IntAct) [PMID 34316702]; MRPS34 (IntAct) [PMID 34316702]; MRTFB (IntAct) [PMID 34316702]; MRTO4 (IntAct/BioGRID) [PMID 24457600, 34316702]; MSI2 (BioGRID) [PMID 24457600]; MSN (IntAct) [PMID 34316702]; MTCL2 (IntAct) [PMID 34316702]; MTMR6 (IntAct) [PMID 34316702]; MTREX (BioGRID) [PMID 24457600].